# endodeoxyribonuclease activity, producing 3'-phosphomonoesters

Organism: Homo sapiens
Source: Harmonizome dataset GO Molecular Function Annotations
Set type: molecular function
Association: gene-molecular function associations from curated gene annotations
Measurement: association by literature curation

Catalysis of the hydrolysis of ester linkages within deoxyribonucleic acids by creating internal breaks to yield 3'-phosphomonoesters. (Gene Ontology, GO_0016889)

Genes (8):
RAD51C TEFM SLX4 DNASE2B XRCC3 GEN1 DNASE2 MUS81

Link: http://amigo.geneontology.org/amigo/term/GO:0016889
